Cell type: T cells, Eye or Liver
Species: Homo sapiens
Database: singleCellBase
Subtypes: T regulatory cells; Follicular T cells; Naive T cells; CD8+ T effector memory cells; CD8+ resident memory cells; Cytotoxic CD8+ T cells; CD8+ gamma delta T cells; Mitotic CD8+ T cells
Papers: Single-cell analysis reveals new evolutionary complexity in uveal melanoma
Tissue: Eye or Liver

Markers, PMID 31980621 (3):
CD3D, CD3E, CD8A

Markers, PMID 31980621 (4):
IL2RA IKZF2 TNFRSF4 FOXP3

Markers, PMID 31980621 (7):
CD200, CHN1, CPM, GNG4, IGFL2, ITM2A, NR3C1

Markers, PMID 31980621 (1):
- IL7R (interleukin 7 receptor)

Markers, PMID 31980621 (2):
CD8A ZNF683

Markers, PMID 31980621 (2):
KLRK1 ITGAE

Markers, PMID 31980621 (10):
- CTLA4 (cytotoxic T-lymphocyte associated protein 4)
- LAG3 (lymphocyte activating 3)
- PRF1 (perforin 1)
- HAVCR2 (hepatitis A virus cellular receptor 2)
- NKG7 (natural killer cell granule protein 7)
- GZMK (granzyme K)
- TIGIT (T cell immunoreceptor with Ig and ITIM domains)
- TNFRSF9 (TNF receptor superfamily member 9)
- GZMA (granzyme A)
- PD1

Markers, PMID 31980621 (2):
- TRDC (T cell receptor delta constant)
- TRDG2

Markers, PMID 31980621 (5):
TUBB HMGB2 STMN1 MKI67 TUBA1B
